Organism: Homo sapiens
Source: Rat Genome Database disease ontology annotations
Evidence codes: EXP inferred from experiment; IAGP association of genotype and phenotype; IEP expression pattern; ISO sequence orthology; ISS sequence or structural similarity

Genes annotated directly (10):
- BMP4 (bone morphogenetic protein 4): EXP from CTD PMID:16809920; IEP PMID:12552124
- CEBPD (CCAAT enhancer binding protein delta): EXP from CTD PMID:21980073; IEP PMID:21980073
- HPGD (15-hydroxyprostaglandin dehydrogenase): IEP PMID:22580984
- MEIS1 (Meis homeobox 1): IAGP from ClinVar PMID:25741868
- MEN1 (menin 1): ISS from MouseDO
- MYC (MYC proto-oncogene, bHLH transcription factor): ISO PMID:21980073; ISO PMID:22635680
- NOG (noggin): ISO PMID:12552124
- NPY5R (neuropeptide Y receptor Y5): ISO PMID:11026575
- PRL (prolactin): EXP from CTD PMID:1407345; ISO PMID:17260475 | sexual dimorphism, IEP PMID:12124824; IEP PMID:16029648
- PTGS2 (prostaglandin-endoperoxide synthase 2): IEP PMID:22580984

Disease: prolactinoma
A pituitary adenoma which secretes PROLACTIN, leading to HYPERPROLACTINEMIA. Clinical manifestations include AMENORRHEA; GALACTORRHEA; IMPOTENCE; HEADACHE; visual disturbances; and CEREBROSPINAL FLUID RHINORRHEA.
Identifier: DOID:5394
Synonyms: lactotroph adenoma; lactotroph adenomas; Macroprolactinoma; macroprolactinomas; Microprolactinoma; microprolactinomas
Parent terms: is a functioning pituitary adenoma
